Monoamine oxidase type B (MAO-B)
Therapeutic Target Database, successful target

Gene: MAOB
Synonyms: MAO-B; Amine oxidase [flavin-containing] B
Class: CH-NH(2) donor oxidoreductase
EC number: EC 1.4.3.4
Function: Catalyzes the oxidative deamination of biogenic and xenobiotic amines and has important functions in the metabolism of neuroactive and vasoactive amines in the central nervous system and peripheral tissues. MAOB preferentially degrades benzylamine and phenylethylamine.

Drugs by highest clinical status
Approved: Rasagiline (inhibitor); Indeloxazine (modulator); Selegiline Hydrochloride (modulator); Budipine (modulator); Safinamide (inhibitor); Safinamide mesylate (inhibitor); Sulphadoxine (inhibitor); Phenelzine (inhibitor); Pargyline (inhibitor); Tranylcypromine (inhibitor); Selegiline (inhibitor)
Phase 3: Psoralen (inhibitor); P2B-001 (inhibitor); TRYPTAMINE (inhibitor)
Phase 2: RG1577 (modulator); EVT302 (inhibitor); ORY-2001; CHF-3381 (inhibitor); Ladostigil (inhibitor)
Phase 1/2: Neu-120 (modulator); PIPERINE (inhibitor)
Phase 1: PF9601N (inhibitor)
Patented: PMID25399762-Compound-Table1-C17 (inhibitor); 3-Hydroxy-2-butanone (inhibitor); PMID25399762-Compound-Table1-C10 (inhibitor); PMID25399762-Compound-Table1-C3 (inhibitor); PMID25399762-Compound-Table1-C13 (inhibitor); PMID25399762-Compound-Table1-C19 (inhibitor); PMID25399762-Compound-Table1-C18 (inhibitor); 3,4-Dihydroxybenzaldehyde (inhibitor); 4-Hydroxy-2,5-dimethyl-3(2H)-furanone (inhibitor); PMID25399762-Compound-Table1-C24 (inhibitor); PMID29324067-Compound-38 (inhibitor); PMID25399762-Compound-Table1-C12 (inhibitor); PMID25399762-Compound-Table1-C5 (inhibitor); PMID25399762-Compound-Table1-C9 (inhibitor); PMID25399762-Compound-Table1-C22 (inhibitor); PMID29324067-Compound-40 (inhibitor); PMID25399762-Compound-Table1-C15 (inhibitor); 4-Methoxybenzaldehyde (inhibitor); PMID25399762-Compound-Table1-C16 (inhibitor); PMID25399762-Compound-Table1-C11 (inhibitor); Coumaricacid (inhibitor); PMID25399762-Compound-Table1-C7 (inhibitor); Lazabemide analog 1 (inhibitor); PMID25399762-Compound-Table1-C6 (inhibitor); Schiff base compound 2; PMID25399762-Compound-Table1-C8 (inhibitor); PMID25399762-Compound-Table1-C23 (inhibitor); PMID25399762-Compound-Table1-C25 (inhibitor); Secondary and tertiary (hetero)arylamide derivative 1 (inhibitor); PMID25399762-Compound-Table1-C2 (inhibitor); Coumarin/resveratrol hybrid derivative 1 (inhibitor); PMID25399762-Compound-Table 7-Vanillyl alcohol (inhibitor); Piperonal (inhibitor); Ethylvanillin (inhibitor); 4-Hydroxybenzoicacid (inhibitor); PMID25399762-Compound-Table1-C4 (inhibitor); PMID25399762-Compound-Table1-C21 (inhibitor); PMID25399762-Compound-Table 7-Veratraldehyde (inhibitor); PMID25399762-Compound-Table 7-Vanillic acid (inhibitor); PMID25399762-Compound-Table1-C20 (inhibitor); PMID25399762-Compound-Table1-C14 (inhibitor); 4-Hydroxybenzylalcohol (inhibitor); Benzylcinnamate (inhibitor); Coumarin/resveratrol hybrid derivative 2 (inhibitor); PMID25399762-Compound-Table1-C1 (inhibitor); 4-hydroxybenzaldehyde (inhibitor); PMID25399762-Compound-Table 6-11 (inhibitor); Schiff base compound 1; PMID25399762-Compound-Table 6-13 (inhibitor); Lazabemide (inhibitor); Heteroaryl-cyclopropylamine derivative 3 (inhibitor); PMID25399762-Compound-Table 6-10 (inhibitor); Tetra-hydro-oxazolopyridine derivative 2 (modulator); PMID25399762-Compound-Table 6-12 (inhibitor); Tetra-hydro-oxazolopyridine derivative 1 (modulator); PMID25399762-Compound-Table 6-9 (inhibitor); EUGENOL (inhibitor); PMID25399762-Compound-Table 6-14 (inhibitor); PMID25399762-Compound-Table 6-15 (inhibitor); Tacrine-coumarin hybrid derivative 1
Patented: Cyclic peptide derivative 1 (inhibitor); Heteroaryl-cyclopropylamine derivative 1 (inhibitor); N-(2-phenylcyclopropyl) amino acid derivative 3 (inhibitor); PMID29757691-Compound-4 (inhibitor); T83193 (inhibitor); N-(2-phenylcyclopropyl) amino acid derivative 1 (inhibitor); Tetra-hydro-isoquinoline derivative 3 (inhibitor); Tetra-hydro-isoquinoline derivative 1 (inhibitor); Tarnylcypromine derivative 2 (inhibitor); Tetra-hydro-isoquinoline derivative 2 (inhibitor); Tarnylcypromine derivative 3 (inhibitor); Tetra-hydro-isoquinoline derivative 4 (inhibitor); FERULIC ACID (inhibitor)
Discontinued in Phase 3: MOFEGILINE (modulator)
Discontinued in Phase 1: SL-25.1188 (inhibitor); HT-1067 (inhibitor); EVT-301 (inhibitor); AS602868 (inhibitor)
Preclinical: RWJ-416457 (inhibitor)
Terminated: Milacemide (modulator)
Investigative: SKL-PD (inhibitor); (S)(+)-7-fluoro-2-p-tolylchroman-4-one (inhibitor); 2-p-tolyl-4,5-dihydro-1H-imidazole (inhibitor); 2-(4-chlorophenyl)-4,5-dihydro-1H-imidazole (inhibitor); 1-methyl-4-phenyl-1,2,3,6-tetrahydropyridine (inhibitor); 3-(4-hydroxyphenyl)-6-methyl-2H-chromen-2-one (inhibitor); 2-Bromo-N-(3-morpholinopropyl)nicotinamide (inhibitor); (S)(+)-2-(4-fluorophenyl)-7-methoxychroman-4-one (inhibitor); N-cyclohexyl-2-oxo-2H-chromene-3-carboxamide (inhibitor); 2-p-tolyl-4H-chromene-4-thione (inhibitor); VAR-10300 (inhibitor); N-(2-aminoethyl)-2-oxo-2H-chromene-3-carboxamide (inhibitor); (+/-)-7-methoxy-2-p-tolylchroman-4-one (inhibitor); 2-Hydrazino-3-methyl-4(3H)-quinazolinone (inhibitor); (R)(+)-7-fluoro-2-p-tolylchroman-4-one (inhibitor); 2-p-tolyl-4H-chromen-4-one (inhibitor); (S)-N2-{4-[(3-chlorobenzyl)oxy]benzyl}alaninamide (inhibitor); (+/-)-7-fluoro-2-(4-methoxyphenyl)chroman-4-one (inhibitor); (+/-)-2-(4-fluorophenyl)-7-methylchroman-4-one (inhibitor); 4-oxo-4H-chromene-3-carboxylic acid (inhibitor); Cis-2-fluoro-2-phenylcyclopropanamine (inhibitor); (R)-N2-{4-[(3-fluorobenzyl)oxy]benzyl}alaninamide (inhibitor); (R)-N2-{4-[(3-chlorobenzyl)oxy]benzyl}serinamide (inhibitor); 2-Phenyl-cyclopropylamine hydrochloride (inhibitor); (S)-N2-[4-(benzyloxy)benzyl]alaninamide (inhibitor); Cis-2-(4-chlorophenyl)-2-fluorocyclopropanamine (inhibitor); CHALCONE (inhibitor); 4-HYDROXY-N-PROPARGYL-1(R)-AMINOINDAN (inhibitor); N-benzyl-2-oxo-2H-chromene-3-carboxamide (inhibitor); 4-phenyl-1,2,3,6-tetrahydropyridine (inhibitor); (R)-3-Prop-2-ynylamino-indan-5-ol (inhibitor); (E)-6-Styrylisatin (inhibitor); 7-methoxy-2-p-tolyl-4H-chromene-4-thione (inhibitor); Butyl-methyl-prop-2-ynyl-amine hydrochloride (inhibitor); 4-fluoroselegiline (modulator); (R)(+)-7-fluoro-2-(4-fluorophenyl)chroman-4-one (inhibitor); 2-(3-nitrophenyl)-4,5-dihydro-1H-imidazole (inhibitor); N2-{4-[(4-nitrobenzyl)oxy]benzyl}glycinamide (inhibitor); 7-methyl-2-p-tolyl-4H-chromene-4-thione (inhibitor); 3-phenyl-9H-indeno[1,2-e][1,2,4]triazin-9-one (inhibitor); N-(2-Methyl-1H-indol-5-yl)benzamide (inhibitor); N-isobutyl-2-oxo-2H-chromene-3-carboxamide (inhibitor); (S)-N2-{4-[(4-nitrobenzyl)oxy]benzyl}serinamide (inhibitor); JD-0100 (inhibitor); (R)(+)-7-fluoro-2-phenylchroman-4-one (inhibitor); N-Methyl-N-Propargyl-1(R)-Aminoindan (inhibitor); (+/-)-2-(4-fluorophenyl)-7-methoxychroman-4-one (inhibitor); Cis-2-Fluoro-2-(4-methoxyphenyl)cyclopropylamine (inhibitor); (R)(+)-7-methyl-2-phenylchroman-4-one (inhibitor); LU-53439 (modulator); 7-fluoro-2-p-tolyl-4H-chromen-4-one (inhibitor); (+/-)-7-fluoro-2-(4-fluorophenyl)chroman-4-one (inhibitor); 2-(2-cyclohexylidenehydrazinyl)-4-phenylthiazole (inhibitor); Methyl piperate (inhibitor); (R)(+)-2-(4-fluorophenyl)-7-methoxychroman-4-one (inhibitor); L-136662 (inhibitor); 2-methyl-9H-indeno[2,1-d]pyrimidin-9-one (inhibitor); (S)-N2-{4-[(3-chlorobenzyl)oxy]benzyl}serinamide (inhibitor); [(1e)-4-Phenylbut-1-Enyl]Benzene (inhibitor); (S)-N2-{4-[(4-chlorobenzyl)oxy]benzyl}alaninamide (inhibitor)
Investigative: 2-(4-fluorophenyl)-7-methoxy-4H-chromen-4-one (inhibitor); 8-Bromo-6-methyl-3-(4'-methoxyphenyl)coumarin (inhibitor); 2-(2-cyclohexylidenehydrazinyl)-4-p-tolylthiazole (inhibitor); (S)(+)-7-fluoro-2-phenylchroman-4-one (inhibitor); 3-(phenoxymethyl)-5H-indeno[1,2-c]pyridazin-5-one (inhibitor); 7-fluoro-2-p-tolyl-4H-chromene-4-thione (inhibitor); (+/-)-7-fluoro-2-phenylchroman-4-one (inhibitor); (S)-N2-{4-[(3-fluorobenzyl)oxy]benzyl}serinamide (inhibitor); 1,4-diphenyl-(1E,3E)-1,3-butadiene (inhibitor); (R)-N2-{4-[(3-chlorobenzyl)oxy]benzyl}alaninamide (inhibitor); N-(2-aminoethyl)-p-chlorobenzamide (inhibitor); 8-Bromo-6-methyl-3-phenylcoumarin (inhibitor); RS-1636 (inhibitor); N-Propargyl-1(S)-Aminoindan (inhibitor); NSC-93405 (inhibitor); (S)(+)-7-fluoro-2-(4-fluorophenyl)chroman-4-one (inhibitor); Farnesol (inhibitor); Methyl-(1,2,3,4-tetrahydro-naphthalen-1-yl)-amine (inhibitor); (S)(+)-7-methyl-2-phenylchroman-4-one (inhibitor); Methyl-pentyl-prop-2-ynyl-amine oxalic acid (inhibitor); (+/-)-2-(4-methoxyphenyl)-7-methylchroman-4-one (inhibitor); 3-(3-methoxyphenyl)-6-methyl-2H-chromen-2-one (inhibitor); NW-1772 (inhibitor); (R)(+)-7-methyl-2-p-tolylchroman-4-one (inhibitor); 2-(4-methoxyphenyl)-4H-chromene-4-thione (inhibitor); 2-(2,4-dichlorophenyl)-4,5-dihydro-1H-imidazole (inhibitor); (+/-)-2-p-tolylchroman-4-one (inhibitor); 5-Aminomethyl-3-pyrrol-1-yl-oxazolidin-2-one (inhibitor); 3-(4-methoxyphenyl)-6-methyl-2H-chromen-2-one (inhibitor); 1H-Indole-2,3-dione (inhibitor); (+/-)-7-methyl-2-phenylchroman-4-one (inhibitor); (+/-)-2-(4'-Benzyloxyphenyl)thiomorpholin-5-one (inhibitor); N2-{4-[(3-chlorobenzyl)oxy]benzyl}glycinamide (inhibitor); NSC-50187 (inhibitor); (S)-N2-{4-[(4-chlorobenzyl)oxy]benzyl}serinamide (inhibitor); (S)(+)-7-methyl-2-p-tolylchroman-4-one (inhibitor); (S)-N2-[4-(benzyloxy)benzyl]serinamide (inhibitor); 3-(2-Bromophenyl)-6-methylcoumarin (inhibitor); 1,2,3,4-Tetrahydro-naphthalen-1-ylamine (inhibitor); Cis-2-(para-fluorophenyl)cyclopropylamine (inhibitor); CORDOIN (inhibitor); VAR-10200 (modulator); N-Methyl-N-phenyl-2-oxo-2H-chromene-3-carboxamide (inhibitor); 7-fluoro-2-(4-methoxyphenyl)-4H-chromen-4-one (inhibitor); Isopropyl-methyl-prop-2-ynyl-amine hydrochloride (inhibitor); Benzyl-methyl-[1-(1H-pyrrol-2-yl)-vinyl]-amine (inhibitor); (+/-)-7-fluoro-2-p-tolylchroman-4-one (inhibitor); 7-fluoro-2-(4-fluorophenyl)-4H-chromene-4-thione (inhibitor); Deprenyl (inhibitor); Heptyl-methyl-prop-2-ynyl-amine hydrochloride (inhibitor); (+/-)-7-methyl-2-p-tolylchroman-4-one (inhibitor); (+/-)-2-(4-fluorophenyl)chroman-4-one (inhibitor); 7-methoxy-2-p-tolyl-4H-chromen-4-one (inhibitor); (+/-)-7-methoxy-2-(4-methoxyphenyl)chroman-4-one (inhibitor); N-(1H-Indol-2-ylmethyl)-N-methyl-N-phenylamine (inhibitor); 8-(3-Methylbenzyloxy)caffeine (inhibitor); 7-Acetonyloxy-3,4-cyclopentene-8-methylcoumarin (inhibitor); 2-oxo-N-m-tolyl-2H-chromene-3-carboxamide (inhibitor); 2-(2-cyclopentylidenehydrazinyl)-4-phenylthiazole (inhibitor); 4,8-Dimethyl-7-(2'-oxocyclohexyloxy)coumarin (inhibitor)
Investigative: N-(1H-Indol-2-ylmethyl)-N-phenylamine (inhibitor); 1-(4-(benzyloxy)phenyl)propan-2-amine (inhibitor); 2-Bromo-N-(2-morpholinoethyl)nicotinamide (inhibitor); 8-[(3-Trifluoromethyl)benzyloxy]caffeine (inhibitor); (6-Methoxy-2-naphthyl)-2-aminopropane (inhibitor); N2-{4-[(3-fluorobenzyl)oxy]benzyl}glycinamide (inhibitor); (7-Benzyloxy-2-oxo-2H-chromen-4-yl)acetonitrile (inhibitor); 7-Bromo-2,3,4,9-tetrahydro-1H-beta-carboline (inhibitor); (6-Benzyloxy-2-naphthyl)-2-aminopropane (inhibitor); N-methyl,N-(propargyl),N-(pyrrol-2-ylmethyl)amine (inhibitor); Trans-2-(4-chlorophenyl)-2-fluorocyclopropanamine (inhibitor); 2-oxo-N-phenyl-2H-chromene-3-carboxamide (inhibitor); N2-{4-[(4-chlorobenzyl)oxy]benzyl}glycinamide (inhibitor); (+/-)-2-Phenylthiomorpholin-5-one (inhibitor); 6-Bromo-4,9-dihydro-3H-beta-carboline (inhibitor); 8-(3-Fluorobenzyloxy)caffeine (inhibitor); PNU-22394 (inhibitor); 2-(naphthalen-2-yl)-4,5-dihydro-1H-imidazole (inhibitor); N-Benzyl-N-(1H-indol-2-ylmethyl)-N-methylamine (inhibitor); C-(1H-Indol-3-yl)-methylamine (inhibitor); 7-Methoxy-9H-beta-carboline (inhibitor); 6-Bromo-2,3,4,9-tetrahydro-1H-beta-carboline (inhibitor); N-(2-Methyl-1H-indol-5-yl)cyclohexanecarboxamide (inhibitor); (E)-5-(3-Chlorostyryl)isatin (inhibitor); N-(3-Phenylpropyl)-1H-indole-2-carboxamide (inhibitor); 8-(3-Bromobenzyloxy)caffeine (inhibitor); IPRONIAZIDE (inhibitor); 7-Acetonyloxy-3,4-cyclohexene-8-methylcoumarin (inhibitor); (+/-)-2-(4'-Propoxyphenyl)thiomorpholine (inhibitor); 5-Bromo-4,9-dihydro-3H-beta-carboline (inhibitor); N-(4-Phenylbutyl)-1H-indole-2-carboxamide (inhibitor); 5-QUINOXALIN-6-YLMETHYLENE-THIAZOLIDINE-2,4-DIONE (inhibitor); Trans-2-fluoro-2-(4-fluorophenyl)cyclopropanamine (inhibitor); 5-Hydroxymethyl-3-pyrrol-1-yl-oxazolidin-2-one (inhibitor); Phenyl 4-(4,5-dihydro-1H-imidazol-2-yl)benzoate (inhibitor); (S)-2-amino-1-(4-propylthiophenyl)-propane (inhibitor); (+/-)-2-(4'-Methoxyphenyl)thiomorpholine (inhibitor); 8-(3-Chlorobenzyloxy)caffeine (inhibitor); Trans-2-fluoro-2-phenylcyclopropylamin (inhibitor); 3,4-Dichloro-N-(2-methyl-1H-indol-5-yl)benzamide (inhibitor); (E)-5-Styrylisatin (inhibitor); 2-Furan-2-yl-4,5-dihydro-1H-imidazole (inhibitor); 4-methyl-7-(2-oxocyclopentyloxy)-2H-chromen-2-one (inhibitor); (+/-)-7-methoxy-2-phenylchroman-4-one (inhibitor); 2-(4,5-dihydro-1H-imidazol-2-yl)quinoline (inhibitor); HYDRAZINECARBOXAMIDE (inhibitor); N-(4-Ethylphenyl)-2-oxo-2H-chromene-3-carboxamide (inhibitor); Flavanone (inhibitor); 8-(3-Methoxybenzyloxy)caffeine (inhibitor); 6-Methoxy-4,9-dihydro-3H-beta-carboline (inhibitor); 7-(3-chlorobenzyloxy)-4-carboxaldehyde-coumarin (inhibitor); CGS-19281A (inhibitor); 9-Methyl-2,3,4,9-tetrahydro-1H-beta-carboline (inhibitor); (+/-)-2-(4'-Ethoxyphenyl)thiomorpholin-5-one (inhibitor); (+/-)-2-(4'-Benzyloxyphenyl)thiomorpholine (inhibitor); 3-Chloro-N-(2-methyl-1H-indol-5-yl)benzamide (inhibitor); 4-(2-oxo-2H-chromene-3-carboxamido)benzoic acid (inhibitor); Trans-2-fluoro-2-p-tolylcyclopropanamine (inhibitor); N-Methyl,N-phenyl-1H-indole-2-carboxamide (inhibitor); N-(propargyl),N-(pyrrol-2-ylmethyl)amine (inhibitor)
Investigative: 4,9-Dihydro-3H-beta-carboline (inhibitor); 2-oxo-N-p-tolyl-2H-chromene-3-carboxamide (inhibitor); (+/-)-2-Phenylthiomorpholine (inhibitor); (+/-)-2-(4'-Methoxyphenyl)thiomorpholin-5-one (inhibitor); (6-Propoxy-2-naphthyl)-2-aminopropane (inhibitor); (+/-)-2-(4'-Ethoxyphenyl)thiomorpholine (inhibitor); 8-Benzyloxycaffeine (inhibitor); N-Phenyl-1H-indole-2-carboxamide (inhibitor); (6-Ethoxy-2-naphthyl)-2-aminopropane (inhibitor); (R/R)BEFLOXATONE (inhibitor); (+/-)-2-(4'-Butoxyphenyl)thiomorpholin-5-one (inhibitor); 2,3,4,5-Tetrahydro-1H-pyrido[4,3-b]indole (inhibitor); N-methyl,N-(benzyl),N-(pyrrol-2-ylmethyl)amine (inhibitor); N-(2-phenylethyl),N-(pyrrol-2-ylmethyl)amine (inhibitor); 2-Phenoxymethyl-4,5-dihydro-1H-imidazole (inhibitor); 2-Chloro-N-(3-morpholinopropyl)nicotinamide (inhibitor); N-(benzyl),N-(pyrrol-2-ylmethyl)amine (inhibitor); 2-(5-phenyl-furan-2-yl)-4,5-dihydro-1H-imidazole (inhibitor); 3,4-Benzo-7-(beta-bromoallyloxy)-8-methylcoumarin (inhibitor); 2-(2-cycloheptylidenehydrazinyl)-4-phenylthiazole (inhibitor); 2-phenyl-9H-indeno[2,1-d]pyrimidine (inhibitor); 2-Chloro-N-(2-morpholinoethyl)nicotinamide (inhibitor); 6-amino-9-methoxy-7H-furo[3,2-g]chromen-7-one (inhibitor); 2-[7-(Benzyloxy)-2-oxo-2H-chromen-4-yl]acetamide (inhibitor); (R)-Indan-1-yl-methyl-prop-2-ynyl-amine (inhibitor); 4-(Aminomethyl)-7-(benzyloxy)-2H-chromen-2-one (inhibitor); (+/-)-2-(4'-Butoxyphenyl)thiomorpholine (inhibitor); N2-[4-(benzyloxy)benzyl]glycinamide (inhibitor); 3,4-Benzo-7-acetonyloxy-8-methoxycoumarin (inhibitor); N-Benzyl,N-methyl-1H-indole-2-carboxamide (inhibitor); TOLOXATONE (inhibitor); 7-Bromo-4,9-dihydro-3H-beta-carboline (inhibitor); (E)-5-(3-Fluorostyryl)isatin (inhibitor); Cis-2-phenylcyclopropylamine (inhibitor); N-(2-Phenylethyl)-1H-indole-2-carboxamide (inhibitor); (S)-2-amino-1-(4-butylthiophenyl)-propane (inhibitor); (+/-)-2-(4'-Propoxyphenyl)thiomorpholin-5-one (inhibitor); N-Benzyl-1H-indole-2-carboxamide (inhibitor); 2-Phenethyl-4,5-dihydro-1H-imidazole (inhibitor); 5-Methoxy-2,3,4,9-tetrahydro-1H-beta-carboline (inhibitor); 8-Bromo-2,3,4,9-tetrahydro-1H-beta-carboline (inhibitor); Lauryl Dimethylamine-N-Oxide (inhibitor); 8-Bromo-4,9-dihydro-3H-beta-carboline (inhibitor); 6-Methoxy-2,3,4,9-tetrahydro-1H-beta-carboline (inhibitor); 5-Bromo-2,3,4,9-tetrahydro-1H-beta-carboline (inhibitor); 8-Methoxy-2,3,4,9-tetrahydro-1H-beta-carboline (inhibitor); 5-Methoxy-4,9-dihydro-3H-beta-carboline (inhibitor); 8-Methoxy-4,9-dihydro-3H-beta-carboline (inhibitor); (E)-8-(3-chlorostyryl)-caffeine (inhibitor); TRACIZOLINE (inhibitor); 2-BFi (inhibitor); TRYPTOLINE (inhibitor); 7-Methoxy-2,3,4,9-tetrahydro-1H-beta-carboline (inhibitor); 1,2,3,4-Tetrahydro-pyrazino[1,2-a]indole (inhibitor); MMDA (antagonist); Beta-methoxyamphetamine (antagonist); Flavin-Adenine Dinucleotide (inhibitor)
